# thyroid gland (part 4 of 4)

Organism: Mus musculus
Source: Alliance of Genome Resources curated wild-type expression
Aspect: anatomical structure

Genes expressed here, continued:
- Recql4: (TS28, knock-in reporter) PMID:24194600
- Rer1: (TS28, knock-in reporter) PMID:24194600
- Resp18: (TS28, knock-in reporter) PMID:24194600
- Ret: (TS20, RNA in situ) PMID:10860579; (TS21, RNA in situ) PMID:12759189; 6 more
- Retsat: (TS28, knock-in reporter) PMID:24194600
- Rev3l: (TS28, knock-in reporter) PMID:24194600
- Rexo2: (TS28, knock-in reporter) PMID:24194600
- Rexo4 (REX4, 3'-5' exonuclease): (TS28, knock-in reporter) PMID:24194600
- Rfx7: (TS22, RNA in situ) PMID:14681479
- Rgcc: (TS23, RNA in situ) PMID:21267068
- Rgp1: (TS28, knock-in reporter) PMID:24194600
- Rgs4: (TS28, knock-in reporter)
- Rgs5: (TS28, knock-in reporter) PMID:24194600; (TS28, knock-in reporter)
- Rhbdf1: (TS28, knock-in reporter) PMID:24194600
- Ric8a (RIC8 guanine nucleotide exchange factor A): (TS28, knock-in reporter) PMID:24194600
- Rida: (TS23, RNA in situ) PMID:21267068
- Rilpl1: (TS28, knock-in reporter) PMID:24194600
- Rilpl2: (TS28, knock-in reporter) PMID:24194600
- Rin1: (TS28, knock-in reporter) PMID:24194600
- Rin3: (TS28, knock-in reporter) PMID:24194600
- Rint1: (TS28, knock-in reporter) PMID:24194600
- Ripk3: (TS28, knock-in reporter) PMID:24194600
- Ripk4: (TS22, RNA in situ) PMID:12466854
- Ripply3: (TS22, RNA in situ) PMID:12466854
- Rlbp1: (TS28, knock-in reporter) PMID:24194600
- Rln1 (relaxin 1): (TS28, knock-in reporter) PMID:24194600
- Rln3: (TS28, knock-in reporter) PMID:24194600
- Rmp64: (TS28, knock-in reporter) PMID:24194600
- Rnaset2a: (TS22, RNA in situ) PMID:14681479; (TS23, RNA in situ) PMID:21267068
- Rnaset2b: (TS28, knock-in reporter) PMID:24194600; (TS22, RNA in situ) PMID:14681479; 1 more
- Rnf10: (TS28, knock-in reporter) PMID:24194600
- Rnf112: (TS28, knock-in reporter) PMID:24194600
- Rnf128: (TS22, RNA in situ) PMID:14681479
- Rnf13: (TS28, knock-in reporter) PMID:24194600
- Rnf149 (ring finger protein 149): (TS22, RNA in situ) PMID:14681479
- Rnf186: (TS28, knock-in reporter) PMID:24194600
- Rnf25: (TS28, knock-in reporter) PMID:24194600
- Rnf31: (TS28, knock-in reporter) PMID:24194600
- Rorc: (TS23, RNA in situ) PMID:21267068
- Rp9: (TS28, knock-in reporter) PMID:24194600
- Rpn1: (TS22, RNA in situ) PMID:14681479
- Rpp14: (TS22, RNA in situ) PMID:14681479
- Rpp30: (TS23, RNA in situ) PMID:21267068
- Rps6ka2: (TS22, RNA in situ) PMID:14681479
- Rps6ka3: (TS25, RNA in situ) PMID:12711546; (TS21, RNA in situ) PMID:12711546
- Rrm1: (TS28, knock-in reporter) PMID:24194600; (TS22, RNA in situ) PMID:14681479
- Rrm2: (TS22, RNA in situ) PMID:14681479
- Rrm2b: (TS22, RNA in situ) PMID:14681479
- Rrp8: (TS28, knock-in reporter) PMID:24194600
- Rsph9: (TS28, knock-in reporter) PMID:24194600
- Rspo1: (TS28, knock-in reporter) PMID:24194600
- Rufy3 (RUN and FYVE domain containing 3): (TS28, knock-in reporter) PMID:24194600
- Rundc3a: (TS28, knock-in reporter) PMID:24194600
- Runx1: (TS25, RNA in situ) PMID:7647375; (TS27, knock-in reporter) PMID:12811823
- Rxrg: (TS24, RNA in situ) PMID:8199055
- Ryk: (TS22, RNA in situ) PMID:14681479
- Ryr1: (TS28, knock-in reporter) PMID:24194600
- S100b: (TS22, RNA in situ) PMID:14681479
- Sall1 (spalt like transcription factor 1): (TS23, RNA in situ) PMID:21267068
- Sars1: (TS28, knock-in reporter) PMID:24194600
- Sars2: (TS22, RNA in situ) PMID:14681479
- Sart1: (TS28, knock-in reporter) PMID:24194600
- Sat1: (TS22, RNA in situ) PMID:14681479
- Scaf4: (TS22, RNA in situ) PMID:12466854; (TS22, RNA in situ) PMID:14681479
- Scarb1: (TS28, knock-in reporter) PMID:24194600
- Scd2: (TS22, RNA in situ) PMID:14681479
- Scg2 (secretogranin II): (TS22, RNA in situ) PMID:14681479; (TS28, knock-in reporter) PMID:24194600
- Scgb3a2: (TS28, northern) PMID:11682631
- Scnn1b (sodium channel, nonvoltage-gated 1 beta): (TS28, knock-in reporter) PMID:24194600
- Sdc4: (TS23, RNA in situ) PMID:21267068; (TS28, knock-in reporter) PMID:24194600
- Sdha: (TS22, RNA in situ) PMID:17626619; (TS22, RNA in situ) PMID:14681479; 1 more
- Sdhaf1: (TS28, knock-in reporter) PMID:24194600
- Sdhb: (TS22, RNA in situ) PMID:14681479; (TS22, RNA in situ) PMID:17626619
- Sdhc: (TS22, RNA in situ) PMID:17626619; (TS22, RNA in situ) PMID:14681479
- Sdhd: (TS22, RNA in situ) PMID:14681479; (TS22, RNA in situ) PMID:17626619
- Sec11a: (TS22, RNA in situ) PMID:14681479
- Sem1: (TS22, RNA in situ) PMID:14681479
- Sema3f: (TS28, knock-in reporter) PMID:24194600
- Sema4d: (TS28, knock-in reporter) PMID:24194600
- Sema5a: (TS28, knock-in reporter)
- Sema6a: (TS28, knock-in reporter) PMID:24194600
- Sema6c: (TS28, knock-in reporter)
- Septin5: (TS28, knock-in reporter) PMID:24194600
- Serf2: (TS28, knock-in reporter) PMID:24194600
- Serinc5: (TS23, RNA in situ) PMID:21267068
- Serpinf1: (TS28, knock-in reporter) PMID:24194600; (TS22, RNA in situ) PMID:14681479
- Sertad4b: (TS28, knock-in reporter) PMID:24194600
- Sesn1: (TS28, knock-in reporter) PMID:24194600
- Setd4: (TS22, RNA in situ) PMID:12466854
- Setd5: (TS22, RNA in situ) PMID:14681479
- Setd6: (TS28, knock-in reporter) PMID:24194600
- Setmar: (TS22, RNA in situ) PMID:14681479
- Sf3b1: (TS28, northern) PMID:11252167
- Sfn: (TS22, RNA in situ) PMID:14681479
- Sfta3: (TS28, knock-in reporter) PMID:28546511; (TS22, RNA in situ) PMID:24939938
- Sfxn5: (TS28, knock-in reporter) PMID:24194600
- Sgk3: (TS22, RNA in situ) PMID:14681479
- Sgms2 (sphingomyelin synthase 2): (TS28, RT-PCR) PMID:31202927
- Sgpl1: (TS28, knock-in reporter) PMID:24194600; (TS26, immunohistochemistry) PMID:23041657
- Sh3bgr: (TS22, RNA in situ) PMID:14681479
- Shf: (TS28, knock-in reporter) PMID:24194600
- Shh: (TS22, RNA in situ) PMID:8579575
- Siah1b: (TS22, RNA in situ) PMID:14681479
- Sik1: (TS28, knock-in reporter) PMID:24194600
- Sipa1l1: (TS28, knock-in reporter) PMID:24194600
- Sirt3: (TS28, knock-in reporter) PMID:24194600
- Sirt4: (TS28, knock-in reporter) PMID:24194600
- Slc13a1: (TS28, RT-PCR) PMID:31202927
- Slc16a10: (TS28, RT-PCR) PMID:24265449
- Slc16a2: (TS23, RNA in situ) PMID:21267068; (TS28, RT-PCR) PMID:24265449
- Slc16a3: (TS28, knock-in reporter) PMID:24194600; (TS28, RT-PCR) PMID:31202927
- Slc19a1: (TS22, RNA in situ) PMID:12466854; (TS22, RNA in situ) PMID:14681479
- Slc1a5: (TS23, RNA in situ) PMID:21267068
- Slc20a2: (TS28, knock-in reporter) PMID:24194600
- Slc22a13: (TS22, RNA in situ) PMID:14681479
- Slc22a17: (TS22, RNA in situ) PMID:14681479
- Slc22a8: (TS28, knock-in reporter) PMID:24194600
- Slc25a13: (TS23, RNA in situ) PMID:21267068
- Slc25a25: (TS28, knock-in reporter) PMID:24194600
- Slc25a3: (TS22, RNA in situ) PMID:14681479
- Slc26a7: (TS23, RNA in situ) PMID:21267068; (TS22, RNA in situ) PMID:14681479
- Slc27a1 (solute carrier family 27 (fatty acid transporter), member 1): (TS22, RNA in situ) PMID:14681479; (TS23, RNA in situ) PMID:21267068
- Slc2a2: (TS28, knock-in reporter) PMID:24194600
- Slc35f2: (TS22, RNA in situ) PMID:14681479
- Slc35h1: (TS28, knock-in reporter) PMID:24194600
- Slc36a1: (TS23, RNA in situ) PMID:21267068
- Slc38a1: (TS23, RNA in situ) PMID:21267068
- Slc38a10: (TS22, RNA in situ) PMID:14681479
- Slc38a12: (TS28, knock-in reporter) PMID:24194600
- Slc39a10: (TS23, RNA in situ) PMID:21267068
- Slc39a5: (TS28, knock-in reporter) PMID:24194600
- Slc39a7: (TS28, knock-in reporter) PMID:24194600
- Slc40a1: (TS28, knock-in reporter)
- Slc41a1: (TS28, knock-in reporter) PMID:24194600
- Slc46a3: (TS28, knock-in reporter) PMID:24194600
- Slc4a5: (TS22, RNA in situ) PMID:14681479
- Slc50a1: (TS28, knock-in reporter) PMID:24194600
- Slc5a3: (TS22, RNA in situ) PMID:14681479
- Slc5a5: (TS28, immunohistochemistry) PMID:17332529; (TS23, immunohistochemistry) PMID:17332529; 4 more
- Slc6a9: (TS28, knock-in reporter)
- Slc7a14: (TS28, RT-PCR) PMID:24670872
- Slc7a2: (TS28, knock-in reporter) PMID:24194600
- Slc7a5: (TS28, RT-PCR) PMID:24265449
- Slc7a8: (TS28, RT-PCR) PMID:24265449
- Slc8a3: (TS28, knock-in reporter) PMID:24194600
- Slc9a6: (TS28, knock-in reporter)
- Slco1a5: (TS28, RT-PCR) PMID:24265449
- Slco3a1: (TS28, RT-PCR) PMID:24265449
- Slit2: (TS22, RNA in situ) PMID:14681479
- Slk: (TS23, RNA in situ) PMID:21267068
- Slx9: (TS22, RNA in situ) PMID:12466854
- Smarca5: (TS22, RNA in situ) PMID:14681479
- Smarcd2: (TS28, knock-in reporter) PMID:24194600
- Smc2: (TS22, RNA in situ) PMID:14681479
- Smc4: (TS22, RNA in situ) PMID:14681479
- Smim11: (TS28, knock-in reporter) PMID:24194600; (TS22, RNA in situ) PMID:12466854
- Smim3: (TS23, RNA in situ) PMID:21267068
- Smoc1: (TS28, knock-in reporter) PMID:24194600
- Smoc2: (TS28, knock-in reporter) PMID:24194600
- Smpd2: (TS22, RNA in situ) PMID:14681479
- Smurf1: (TS28, knock-in reporter) PMID:24194600
- Smurf2: (TS28, knock-in reporter) PMID:24194600
- Snai2: (TS28, knock-in reporter) PMID:24194600
- Snapc1: (TS28, knock-in reporter) PMID:24194600
- Snapin: (TS28, knock-in reporter) PMID:24194600
- Snhg8: (TS22, RNA in situ) PMID:14681479
- Snph: (TS28, knock-in reporter) PMID:24194600
- Snw1: (TS23, RNA in situ) PMID:21267068; (TS22, RNA in situ) PMID:14681479
- Snx18: (TS28, knock-in reporter) PMID:24194600
- Snx27: (TS28, knock-in reporter) PMID:24194600
- Snx3: (TS28, knock-in reporter) PMID:24194600
- Snx30: (TS22, RNA in situ) PMID:14681479
- Snx5: (TS23, RNA in situ) PMID:21267068
- Socs1: (TS28, knock-in reporter) PMID:24194600
- Sod1: (TS22, RNA in situ) PMID:12466854; (TS22, RNA in situ) PMID:14681479
- Sod2: (TS23, RNA in situ) PMID:21267068; (TS22, RNA in situ) PMID:14681479
- Son: (TS22, RNA in situ) PMID:14681479; (TS22, RNA in situ) PMID:12466854
- Sorbs2: (TS23, RNA in situ) PMID:21267068
- Sorl1: (TS28, knock-in reporter) PMID:24194600; (TS23, RNA in situ) PMID:21267068; 1 more
- Sort1: (TS28, knock-in reporter) PMID:24194600
- Sox10: (TS28, knock-in reporter) PMID:24194600
- Sox18 (SRY (sex determining region Y)-box 18): (TS28, knock-in reporter) PMID:24194600
- Sox3: (TS21, RNA in situ) PMID:16167084; (TS23, RNA in situ) PMID:16167084; 1 more
- Sox5: (TS22, RNA in situ) PMID:14681479
- Sox9: (TS28, immunohistochemistry) PMID:35140269; (TS19, immunohistochemistry) PMID:35140269; 1 more
- Spag17: (TS28, knock-in reporter) PMID:24194600
- Sparc: (TS27, RNA in situ) PMID:2440898
- Spast: (TS22, RNA in situ) PMID:14681479
- Spata24: (TS28, knock-in reporter) PMID:24194600
- Spatc1l: (TS22, RNA in situ) PMID:12466854
- Spcs1: (TS22, RNA in situ) PMID:14681479
- Spdye4b: (TS28, knock-in reporter) PMID:24194600
- Spint1: (TS28, RT-PCR) PMID:20152175
- Spint2: (TS28, RT-PCR) PMID:20152175; (TS23, RNA in situ) PMID:21267068
- Sptlc2: (TS22, RNA in situ) PMID:14681479
- Srcin1 (SRC kinase signaling inhibitor 1): (TS28, knock-in reporter) PMID:24194600
- Srd5a3: (TS28, knock-in reporter) PMID:24194600
- Srebf1: (TS22, RNA in situ) PMID:14681479
- Srgap3: (TS22, RNA in situ) PMID:14681479
- Srpk1: (TS22, RNA in situ) PMID:14681479
- Srprb (signal recognition particle receptor, B subunit): (TS28, knock-in reporter) PMID:24194600
- Srsf11 (serine and arginine-rich splicing factor 11): (TS28, knock-in reporter) PMID:24194600
- Ssbp2: (TS28, knock-in reporter) PMID:24194600
- Sst: (TS22, RNA in situ) PMID:14681479; (TS22, RNA in situ) PMID:17953485; 1 more
- St14: (TS28, RT-PCR) PMID:20152175; (TS23, RNA in situ) PMID:21267068
- St3gal4: (TS22, RNA in situ) PMID:14681479
- St6galnac4: (TS22, RNA in situ) PMID:14681479
- St8sia2: (TS22, RNA in situ) PMID:9499389
- St8sia4: (TS22, RNA in situ) PMID:9499389
- Stard10: (TS28, knock-in reporter) PMID:24194600
- Stil: (TS22, RNA in situ) PMID:14681479
- Stim2: (TS28, knock-in reporter) PMID:24194600
- Stk11: (TS23, RNA in situ) PMID:10381580
- Stk25: (TS22, RNA in situ) PMID:14681479
- Stk38 (serine/threonine kinase 38): (TS28, knock-in reporter) PMID:24194600
- Stox2: (TS28, knock-in reporter) PMID:24194600
- Stra6l: (TS28, knock-in reporter) PMID:24194600
- Strn4: (TS28, knock-in reporter) PMID:24194600
- Stx2: (TS28, knock-in reporter) PMID:24194600
- Stx3: (TS28, knock-in reporter) PMID:24194600
- Stxbp1: (TS28, knock-in reporter) PMID:24194600
- Stxbp2: (TS23, RNA in situ) PMID:21267068
- Stxbp5l: (TS28, knock-in reporter) PMID:24194600
- Sucla2: (TS22, RNA in situ) PMID:14681479; (TS22, RNA in situ) PMID:17626619
- Suclg1: (TS22, RNA in situ) PMID:14681479; (TS22, RNA in situ) PMID:17626619
- Suclg2 (succinate-Coenzyme A ligase, GDP-forming, beta subunit): (TS22, RNA in situ) PMID:17626619; (TS22, RNA in situ) PMID:14681479; 1 more
- Sugt1: (TS28, knock-in reporter) PMID:24194600
- Sult2b1: (TS22, RNA in situ) PMID:14681479
- Sun2: (TS28, knock-in reporter) PMID:24194600
- Suox: (TS22, RNA in situ) PMID:14681479
- Suv39h1: (TS22, RNA in situ) PMID:14681479
- Suv39h2 (suppressor of variegation 3-9 2): (TS22, RNA in situ) PMID:14681479
- Syncrip: (TS22, RNA in situ) PMID:14681479
- Syne2: (TS22, RNA in situ) PMID:14681479
- Synm (synemin, intermediate filament protein): (TS28, knock-in reporter) PMID:24194600
- Synrg: (TS28, knock-in reporter) PMID:24194600
- Syt13: (TS22, RNA in situ) PMID:14681479
- Syt7: (TS22, RNA in situ) PMID:14681479
- Tab2: (TS22, RNA in situ) PMID:14681479
- Tacc3: (TS25, RNA in situ) PMID:11025203
- Taco1: (TS23, RNA in situ) PMID:21267068
- Tacr1: (TS22, RNA in situ) PMID:14681479
- Tada1: (TS28, knock-in reporter) PMID:24194600
- Taf6: (TS28, knock-in reporter) PMID:24194600
- Tafa1 (TAFA chemokine like family member 1): (TS28, knock-in reporter) PMID:24194600
- Taldo1: (TS22, RNA in situ) PMID:14681479
- Tango6 (transport and golgi organization 6): (TS28, knock-in reporter) PMID:24194600
- Taok1: (TS23, RNA in situ) PMID:21267068
- Tarbp1: (TS28, knock-in reporter) PMID:24194600
- Tars3: (TS22, RNA in situ) PMID:14681479
- Tbc1d1: (TS28, knock-in reporter) PMID:24194600
- Tbc1d8 (TBC1 domain family, member 8): (TS23, RNA in situ) PMID:21267068
- Tbk1: (TS22, RNA in situ) PMID:14681479
- Tcaim (T cell activation inhibitor, mitochondrial): (TS28, knock-in reporter) PMID:24194600
- Tceal3: (TS21, RNA in situ) PMID:33100228
- Tceal5: (TS21, RNA in situ) PMID:33100228
- Tceal8: (TS21, RNA in situ) PMID:33100228
- Tceal9: (TS21, RNA in situ) PMID:33100228
- Tcf25: (TS23, RNA in situ) PMID:21267068
- Tcf4: (TS22, RNA in situ) PMID:14681479; (TS23, RNA in situ) PMID:21267068
- Tcf7l2: (TS22, RNA in situ) PMID:14681479; (TS22, RNA in situ) PMID:17953485
- Tecr: (TS22, RNA in situ) PMID:14681479
- Tenm1: (TS22, RNA in situ) PMID:14681479
- Tex2: (TS28, knock-in reporter) PMID:24194600; (TS23, RNA in situ) PMID:21267068
- Tfeb: (TS28, knock-in reporter) PMID:24194600
- Tfip11 (tuftelin interacting protein 11): (TS23, RNA in situ) PMID:21267068
- Tg: (TS28, RT-PCR) PMID:20160132; (TS28, RT-PCR) PMID:24265449; 23 more
- Tgfbr1: (TS22, RNA in situ) PMID:14681479; (TS28, knock-in reporter)
- Tgif2: (TS22, RNA in situ) PMID:14681479; (TS23, RNA in situ) PMID:21267068
- Tgm3: (TS28, knock-in reporter) PMID:24194600
- Thbd: (TS28, knock-in reporter) PMID:24194600
- Thbs1: (TS28, knock-in reporter) PMID:24194600
- Thra: (TS28, RT-PCR) PMID:24265449; (TS28, knock-in reporter) PMID:24194600
- Thrb: (TS28, RT-PCR) PMID:24265449
- Thsd1: (TS28, knock-in reporter) PMID:24194600
- Timm50 (translocase of inner mitochondrial membrane 50): (TS23, RNA in situ) PMID:21267068
- Timp1: (TS28, northern) PMID:11052264
- Timp2: (TS28, northern) PMID:11052264
- Timp3: (TS28, knock-in reporter) PMID:24194600; (TS28, northern) PMID:11052264
- Tiprl: (TS28, knock-in reporter) PMID:24194600
- Tkt: (TS22, RNA in situ) PMID:14681479
- Tle1: (TS22, RNA in situ) PMID:14681479
- Tle2: (TS23, RNA in situ) PMID:21267068
- Tle3: (TS22, RNA in situ) PMID:14681479
- Tle4: (TS23, RNA in situ) PMID:21267068
- Tle5 (TLE family member 5, transcriptional modulator): (TS23, RNA in situ) PMID:21267068; (TS22, RNA in situ) PMID:14681479
- Tlr2: (TS28, knock-in reporter) PMID:24194600
- Tm4sf4 (transmembrane 4 superfamily member 4): (TS28, knock-in reporter) PMID:24194600
- Tmed3: (TS28, knock-in reporter) PMID:24194600
- Tmeff1 (transmembrane protein with EGF-like and two follistatin-like domains 1): (TS22, RNA in situ) PMID:14681479
- Tmem106b: (TS28, knock-in reporter) PMID:24194600
- Tmem138: (TS28, knock-in reporter) PMID:24194600
- Tmem151b: (TS28, knock-in reporter) PMID:24194600
- Tmem176b: (TS22, RNA in situ) PMID:14681479
- Tmem184b (transmembrane protein 184b): (TS28, knock-in reporter) PMID:24194600
- Tmem248: (TS28, knock-in reporter) PMID:24194600
- Tmem254: (TS23, RNA in situ) PMID:21267068
- Tmem50b: (TS22, RNA in situ) PMID:14681479
- Tmem70: (TS23, RNA in situ) PMID:21267068
- Tmem86b: (TS28, knock-in reporter) PMID:24194600
- Tmem97: (TS28, knock-in reporter) PMID:24194600
- Tmod2: (TS28, knock-in reporter) PMID:24194600
- Tmod3: (TS22, RNA in situ) PMID:14681479
- Tmpo: (TS22, RNA in situ) PMID:14681479
- Tmprss13: (TS28, knock-in reporter)
- Tmprss15: (TS22, RNA in situ) PMID:12466854
- Tmprss2: (TS28, RT-PCR) PMID:20152175
- Tmprss3: (TS22, RNA in situ) PMID:12466854
- Tmtc3: (TS28, knock-in reporter) PMID:24194600
- Tmub2: (TS28, knock-in reporter) PMID:24194600
- Tnfrsf1a: (TS28, knock-in reporter) PMID:24194600
- Tnfsf18: (TS28, knock-in reporter) PMID:24194600
- Tnip1: (TS28, knock-in reporter) PMID:24194600
- Tnk1: (TS28, knock-in reporter) PMID:24194600
- Tnks2: (TS28, knock-in reporter) PMID:24194600
- Tnrc6a: (TS22, RNA in situ) PMID:14681479
- Tnxb: (TS28, knock-in reporter) PMID:24194600
- Toe1: (TS28, knock-in reporter) PMID:24194600
- Tomm70a: (TS22, RNA in situ) PMID:14681479
- Tonsl: (TS23, RNA in situ) PMID:21267068
- Top2a: (TS22, RNA in situ) PMID:14681479
- Tor1aip1: (TS28, knock-in reporter) PMID:24194600
- Tox4: (TS28, knock-in reporter) PMID:24194600
- Tpcn1 (two pore channel 1): (TS28, knock-in reporter) PMID:24194600
- Tpcn2: (TS28, knock-in reporter) PMID:24194600
- Tpd52: (TS23, RNA in situ) PMID:21267068
- Tpi1: (TS22, RNA in situ) PMID:17626619; (TS22, RNA in situ) PMID:14681479
- Tpo: (TS28, RT-PCR) PMID:24265449; (TS26, RT-PCR) PMID:16150900
- Tppp: (TS28, knock-in reporter) PMID:24194600
- Tpr: (TS28, knock-in reporter) PMID:24194600
- Traf4: (TS22, RNA in situ) PMID:14681479
- Trappc10: (TS22, RNA in situ) PMID:14681479
- Trappc2b (trafficking protein particle complex 2B): (TS28, knock-in reporter) PMID:24194600
- Trdmt1: (TS28, knock-in reporter) PMID:24194600
- Trib1: (TS28, knock-in reporter) PMID:24194600; (TS23, RNA in situ) PMID:21267068
- Trib2: (TS28, knock-in reporter) PMID:24194600
- Trim25: (TS22, RNA in situ) PMID:14681479; (TS23, RNA in situ) PMID:21267068
- Trim3: (TS28, knock-in reporter) PMID:24194600
- Trim37 (tripartite motif-containing 37): (TS22, RNA in situ) PMID:11578880
- Trim39: (TS28, knock-in reporter) PMID:24194600
- Trim59: (TS28, knock-in reporter) PMID:24194600
- Trim9: (TS22, RNA in situ) PMID:14681479; (TS22, RNA in situ) PMID:17953485
- Trip13: (TS22, RNA in situ) PMID:14681479; (TS23, RNA in situ) PMID:21267068
- Trip4: (TS25, RNA in situ) PMID:26924529
- Trit1 (tRNA isopentenyltransferase 1): (TS22, RNA in situ) PMID:14681479
- Trmt2a: (TS23, RNA in situ) PMID:21267068
- Trp53bp2: (TS22, RNA in situ) PMID:14681479
- Trp63: (TS22, immunohistochemistry) PMID:16342117; (TS21, immunohistochemistry) PMID:16342117; 2 more
- Trpc5: (TS28, knock-in reporter) PMID:24194600
- Trpc6: (TS28, knock-in reporter) PMID:24194600
- Trpm1: (TS28, knock-in reporter) PMID:24194600
- Trpm2 (transient receptor potential cation channel, subfamily M, member 2): (TS22, RNA in situ) PMID:12466854
- Trpm7: (TS28, knock-in reporter) PMID:24194600
- Tsc22d1: (TS22, RNA in situ) PMID:14681479
- Tshr: (TS26, RT-PCR) PMID:16150900; (TS28, RT-PCR) PMID:24265449; 1 more
- Tspo: (TS22, RNA in situ) PMID:14681479
- Ttll6: (TS28, knock-in reporter) PMID:24194600
- Tubb4a: (TS22, RNA in situ) PMID:14681479
- Tulp3: (TS28, knock-in reporter) PMID:24194600
- Twf1 (twinfilin actin binding protein 1): (TS22, RNA in situ) PMID:14681479
- Txnip: (TS22, RNA in situ) PMID:14681479; (TS28, knock-in reporter) PMID:24194600
- Txnrd1: (TS23, RNA in situ) PMID:21267068
- Tyms: (TS28, knock-in reporter) PMID:24194600; (TS22, RNA in situ) PMID:14681479
- Tyw1: (TS28, knock-in reporter) PMID:24194600
- U2af2: (TS23, RNA in situ) PMID:21267068
- Ubash3a: (TS22, RNA in situ) PMID:12466854
- Ubd (ubiquitin D): (TS28, knock-in reporter) PMID:24194600
- Ube2a: (TS28, knock-in reporter) PMID:24194600
- Ube2b: (TS28, knock-in reporter) PMID:24194600
- Ube2g1: (TS28, knock-in reporter) PMID:24194600
- Ube2j1 (ubiquitin-conjugating enzyme E2J 1): (TS28, knock-in reporter) PMID:24194600
- Ube2k: (TS22, RNA in situ) PMID:14681479
- Ube2o: (TS28, knock-in reporter) PMID:24194600
- Ube3b: (TS22, RNA in situ) PMID:14681479
- Ube3c: (TS22, RNA in situ) PMID:14681479; (TS28, knock-in reporter) PMID:24194600
- Ube4b: (TS22, RNA in situ) PMID:14681479
- Ubp1: (TS28, knock-in reporter) PMID:24194600
- Ubqln4: (TS28, western) PMID:20940304
- Ubr4: (TS22, RNA in situ) PMID:14681479
- Ubxn7: (TS28, knock-in reporter) PMID:24194600
- Uchl1: (TS22, RNA in situ) PMID:14681479
- Ugt2b34: (TS22, RNA in situ) PMID:14681479
- Uhrf1: (TS23, RNA in situ) PMID:21267068
- Unc13b: (TS28, knock-in reporter) PMID:24194600
- Ung: (TS23, RNA in situ) PMID:21267068
- Uqcr10: (TS22, RNA in situ) PMID:14681479
- Uqcrb: (TS28, knock-in reporter) PMID:24194600
- Uqcrc1: (TS22, RNA in situ) PMID:14681479
- Uqcrc2: (TS22, RNA in situ) PMID:14681479
- Uqcrh: (TS22, RNA in situ) PMID:14681479
- Urb1: (TS22, RNA in situ) PMID:12466854
- Urod: (TS22, RNA in situ) PMID:14681479
- Usp14: (TS28, knock-in reporter) PMID:24194600
- Usp16: (TS22, RNA in situ) PMID:14681479
- Usp2: (TS28, knock-in reporter) PMID:24194600
- Usp22: (TS28, knock-in reporter) PMID:24194600
- Usp3: (TS28, knock-in reporter) PMID:24194600
- Usp38: (TS28, knock-in reporter) PMID:24194600
- Uts2: (TS28, knock-in reporter) PMID:24194600
- Uvrag: (TS23, RNA in situ) PMID:21267068
- Vamp8: (TS28, knock-in reporter) PMID:24194600
- Vcam1: (TS23, RNA in situ) PMID:8522070
- Vdac2: (TS22, RNA in situ) PMID:14681479
- Vdr: (TS22, RNA in situ) PMID:14681479
- Vim: (TS22, RNA in situ) PMID:14681479
- Vldlr (very low density lipoprotein receptor): (TS22, RNA in situ) PMID:14681479
- Vps26c: (TS22, RNA in situ) PMID:12466854
- Vps39: (TS28, knock-in reporter) PMID:24194600
- Vsig4: (TS28, knock-in reporter) PMID:24194600
- Vsnl1: (TS23, immunohistochemistry) PMID:22138150
- Vti1a: (TS28, knock-in reporter) PMID:24194600
- Wars1: (TS28, knock-in reporter) PMID:24194600
- Wbp1l: (TS28, knock-in reporter) PMID:24194600
- Wdr12: (TS28, knock-in reporter) PMID:24194600
- Wdr19: (TS28, northern) PMID:12906858
- Wdr59: (TS28, knock-in reporter) PMID:24194600
- Wnk1 (WNK lysine deficient protein kinase 1): (TS22, RNA in situ) PMID:14681479
- Wnt4: (TS22, RNA in situ) PMID:14681479; (TS23, RNA in situ) PMID:21267068
- Wtip: (TS28, knock-in reporter) PMID:24194600
- Xpnpep3: (TS28, knock-in reporter) PMID:24194600
- Xpo1: (TS22, RNA in situ) PMID:14681479
- Xpot: (TS28, knock-in reporter) PMID:24194600
- Yars1: (TS22, RNA in situ) PMID:14681479
- Yars2: (TS22, RNA in situ) PMID:14681479
- Yju2: (TS28, knock-in reporter) PMID:24194600
- Ylpm1: (TS28, knock-in reporter) PMID:24194600
- Yod1: (TS28, knock-in reporter) PMID:24194600
- Ypel1: (TS28, knock-in reporter) PMID:24194600
- Ypel3: (TS28, knock-in reporter) PMID:24194600
- Ywhae: (TS22, RNA in situ) PMID:14681479
- Ywhag (tyrosine 3-monooxygenase/tryptophan 5-monooxygenase activation protein, gamma polypeptide): (TS22, RNA in situ) PMID:14681479
- Ywhah: (TS22, RNA in situ) PMID:14681479
- Zbed4: (TS28, knock-in reporter) PMID:24194600
- Zbtb16: (TS24, RNA in situ) PMID:7623123
- Zbtb20: (TS22, RNA in situ) PMID:17953485; (TS22, RNA in situ) PMID:14681479
- Zbtb4: (TS28, knock-in reporter) PMID:24194600
- Zbtb43: (TS28, knock-in reporter) PMID:24194600
- Zbtb5: (TS28, knock-in reporter) PMID:24194600
- Zfand5: (TS22, RNA in situ) PMID:14681479
- Zfp119a: (TS28, knock-in reporter) PMID:24194600
- Zfp219: (TS23, RNA in situ) PMID:21267068
- Zfp346 (zinc finger protein 346): (TS28, knock-in reporter) PMID:24194600
- Zfp395: (TS28, knock-in reporter) PMID:24194600
- Zfp420 (zinc finger protein 420): (TS28, knock-in reporter) PMID:24194600
- Zfp516: (TS22, RNA in situ) PMID:14681479
- Zfp580: (TS28, knock-in reporter) PMID:24194600
- Zfp595: (TS28, knock-in reporter) PMID:24194600
- Zfp60: (TS28, knock-in reporter) PMID:24194600
- Zfp609: (TS28, knock-in reporter) PMID:24194600
- Zfp664: (TS23, RNA in situ) PMID:21267068
- Zfp7: (TS23, RNA in situ) PMID:21267068
- Zfp704: (TS19, knock-in reporter) PMID:17693064
- Zfp750 (zinc finger protein 750): (TS23, RNA in situ) PMID:21267068
- Zfp830: (TS28, knock-in reporter) PMID:24194600
- Zfp831 (zinc finger protein 831): (TS28, knock-in reporter) PMID:24194600
- Zfp871: (TS28, knock-in reporter) PMID:24194600
- Zfp932: (TS22, RNA in situ) PMID:21177534
- Zfpl1: (TS28, knock-in reporter) PMID:24194600
- Zfyve21: (TS28, knock-in reporter) PMID:24194600; (TS23, RNA in situ) PMID:21267068
- Zhx3: (TS28, knock-in reporter) PMID:24194600
- Zmiz2: (TS23, RNA in situ) PMID:21267068
- Zmym4 (zinc finger, MYM-type 4): (TS24, RNA in situ) PMID:15226823
- Zscan10: (TS28, RT-PCR) PMID:16971461
- Zscan21: (TS28, knock-in reporter) PMID:24194600
- Zzef1: (TS28, knock-in reporter) PMID:24194600

Further genes annotated to more specific terms (3):
- Cd2ap (CD2-associated protein)
- Iws1 (IWS1, SUPT6 interacting protein)
- Otx1 (orthodenticle homeobox 1)

Identifier: EMAPA:17068
Parent terms: is a foregut gland; is a endocrine gland; part of gut
Child terms with annotated genes: thyroglossal duct (5); thyroid gland isthmus (2); thyroid gland lobe (9); ultimobranchial body (5); thyroid gland follicle (6)
